# CAP domain

Organism: Homo sapiens
Source: Harmonizome dataset InterPro Predicted Protein Domain Annotations
Set type: protein domain
Association: protein-protein domain associations by sequence similarity to domain signatures
Measurement: association by computational motif search

Genes (15):
PI16 CRISP3 R3HDML CRISP2 GLIPR2 CLEC18C GLIPR1 CRISPLD2 CRISP1 CLEC18B GLIPR1L1 CRISPLD1 GLIPR1L2 PI15 CLEC18A

Link: https://www.ebi.ac.uk/interpro/entry/IPR014044
